GO term: supramolecular fiber organization
Species: Aspergillus nidulans FGSC A4
Database: Gene Ontology annotations
Description: A process that is carried out at the cellular level which results in the assembly, arrangement of constituent parts, or disassembly of a supramolecular fiber, a polymer consisting of an indefinite number of protein or protein complex subunits that have polymerised to form a fiber-shaped structure.
Identifier: GO:0097435
Parent terms: is a cellular component organization
Child terms with annotated genes: actin filament organization (42); microtubule depolymerization (3); cytoplasmic microtubule organization (15); microtubule polymerization (11)
Aspect: biological process
Evidence codes: IEA electronic annotation

Genes annotated directly (2):
- benA: involved in, IEA
- tubC: involved in, IEA

Further genes annotated to more specific terms (62):
ANIA_01935 ANIA_02222 ANIA_05778 ANIA_08862 ANIA_02176 ANIA_08698 ANIA_05116 ANIA_02756 ANIA_01768 rhoA pbsA ANIA_01306 ANIA_08877 sepA ANIA_07707 end3 ANIA_11104 ANIA_05873 cdc42 nudA rho3 kipA ANIA_09463 rhoC capA
racA ANIA_05686 ANIA_00306 ANIA_04867 ANIA_10515 ANIA_10942 ANIA_00837 ANIA_07289 AN1361 ANIA_06341 stu1 mipA ANIA_08120 ANIA_00140 ANIA_03696 ANIA_02317 rho2 alpA ANIA_01424 ANIA_05126 ANIA_03171 myoA klpA ANIA_00673 ANIA_08065
ANIA_06685 sac6 ANIA_03062 ANIA_07283 ANIA_04919 tubA ANIA_01005 pfy1 ANIA_00163 nudE ANIA_10980 kipB
